Regulatory T(Treg) cell, Gut, Colorectal Cancer
Homo sapiens, CellMarker 2.0

Cell Ontology: CL:0000815
Papers: Immune phenotypic linkage between colorectal cancer and liver metastasis. Cancer cell 2022 (PMID 35303421)
Tissue: Gut
Condition: Colorectal Cancer

Marker genes (3):
- IL1R1 (interleukin 1 receptor type 1): experiment (PMID 35303421)
- IL10 (interleukin 10): experiment (PMID 35303421)
- IL23R (interleukin 23 receptor): experiment (PMID 35303421)
